Relations of Homo sapiens STX7 in MSigDB transcription factor motif sets, through Pathway Commons

STX7 has its expression controlled by ATP12A; LHX3; VSX1; ZHX2.